PTPRC (Homo sapiens): relations recorded in MSigDB transcription factor motif sets

PTPRC has its expression controlled by ALX1; ATF3; ETS2; ETV4; MECOM; NR1H4; PAX4; PBX1; TRAF4.